# TG(20:1(11Z)/22:5(4Z,7Z,10Z,13Z,16Z)/20:1(11Z))

Organism: Homo sapiens
Source: Harmonizome dataset HMDB Metabolites of Enzymes
Set type: metabolite
Association: protein-metabolite associations by manual literature curation
Measurement: association by literature curation

Genes (34):
APOA1 APOA4 APOA5 APOB APOC3 APOE CD36 CEL CES1 CETP CPT1A CPT1B CPT2 DGAT1 DGAT2 LIPA LIPC LIPE LIPF LIPG LPL MGLL MOGAT1 MOGAT2 MOGAT3
MTTP P4HB PLB1 PNLIP PNLIPRP1 PNLIPRP2 PNPLA3 PNPLA4 SLC27A1

Link: http://www.hmdb.ca/metabolites/HMDB50718
